Organism: Canis lupus familiaris
Source: Gene Ontology annotations
Aspect: molecular function
Evidence codes: IBA biological aspect of ancestor; IEA electronic annotation

Genes annotated directly (1):
- COQ4 (coenzyme Q4): enables, IEA; IBA

GO term: 4-hydroxy-3-methoxy-5-polyprenylbenzoate decarboxylase activity
Catalysis of the reaction: a 4-hydroxy-3-methoxy-5-(all-trans-polyprenyl)benzoate + H+ = a 2-methoxy-6-(all-trans-polyprenyl)phenol + CO2.
Identifier: GO:0120539
Parent terms: is a carboxy-lyase activity
